GO Biological Process Annotations 2015
Organism: Homo sapiens
Source: Harmonizome

MAML1, NKX2-5 (atrioventricular node cell development; The process whose specific outcome is the progression of an atrioventricular (AV) node cell over time, from its formation to the mature state. (Gene Ontology, GO_0060928))
ABL1, CDC42, CORO1B (actin filament branching; The formation of daughter actin filament branches at an angle on the sides of preexisting mother filaments. (Gene Ontology, GO_0090135))
ISL1, POU4F1, SEMA3A (sensory system development; The process whose specific outcome is the progression of a sensory system over time from its formation to the mature structure. (Gene Ontology, GO_0048880))
GALK1, SORD (hexitol metabolic process; The chemical reactions and pathways involving hexitols, any alditol with a chain of six carbon atoms in the molecule. (Gene Ontology, GO_0006059))
MTAP, PNP (pyridine nucleoside metabolic process; The chemical reactions and pathways involving any pyridine nucleoside, a nucleoside in which a pyridine base covalently bonded to a sugar, usually ribose. (Gene Ontology, GO_0070637))
GUK1, NUDT18 (gdp metabolic process; The chemical reactions and pathways involving GDP, guanosine 5'-diphosphate. (Gene Ontology, GO_0046710))
ERCC6, MAP3K10, MAP3K11, MAP3K9, NRK, TNIK (activation of jnkk activity; The initiation of the activity of the inactive enzyme JUN kinase kinase (JNKK) activity. JNKKs are involved in a signaling pathway that is primarily activated by cytokines and exposure to environmental stress. (Gene Ontology, GO_0007256))
NRP1, SEMA3A, SIX1, SIX4 (trigeminal ganglion development; The process whose specific outcome is the progression of a trigeminal ganglion over time, from its formation to the mature structure. (Gene Ontology, GO_0061551))
SLC34A1 (gentamycin metabolic process; The chemical reactions and pathways involving gentamycin. (Gene Ontology, GO_1901128))
CYP4F12, CYP4F2, PLTP, TTPA (vitamin e metabolic process; The chemical reactions and pathways involving vitamin E, tocopherol, which includes a series of eight structurally similar compounds. Alpha-tocopherol is the most active form in humans and is a powerful biological antioxidant. (Gene Ontology, GO_0042360))
OSR1, PKD2 (metanephric smooth muscle tissue development; The process whose specific outcome is the progression of smooth muscle in the metanephros over time, from its formation to the mature structure. (Gene Ontology, GO_0072208))
AGXT, AGXT2, DAO, GPT, GPT2 (alanine metabolic process; The chemical reactions and pathways involving alanine, 2-aminopropanoic acid. (Gene Ontology, GO_0006522))
MED25 (regulation of mediator complex assembly; Any process that modulates the frequency, rate or extent of mediator complex assembly. (Gene Ontology, GO_2001176))
PDF, STT3A, STT3B (co-translational protein modification; The process of covalently altering one or more amino acids in a protein after translation has begun but before the protein has been released from the ribosome. (Gene Ontology, GO_0043686))
SHH (multicellular structure septum development; The process whose specific outcome is the progression of the multicellular structure septum over time, from its formation to the mature structure. The multicellular structure septum is the thin partition or membrane that divides a cavity or a mass of tissue. (Gene Ontology, GO_0080125))
HTT, LDHC, PARK7, PER2 (lactate biosynthetic process; The chemical reactions and pathways resulting in the formation of lactate, the anion of lactic acid. (Gene Ontology, GO_0019249))
ACP5, ENPP1, FLAD1, RFK, SLC52A3 (riboflavin metabolic process; The chemical reactions and pathways involving riboflavin (vitamin B2), the precursor for the coenzymes flavin mononucleotide (FMN) and flavin adenine dinucleotide (FAD). (Gene Ontology, GO_0006771))
UQCRQ (pons development; The process whose specific outcome is the progression of the pons over time, from its formation to the mature structure. The pons lies above the medulla and next to the cerebellum. The pons conveys information about movement from the cerebral hemisphere to the cerebellum. (Gene Ontology, GO_0021548))
FKBP1A, GSN, RIPK1, RIPK3 (amyloid fibril formation; The generation of amyloid fibrils, insoluble fibrous protein aggregates exhibiting beta sheet structure, from proteins. An example of this is seen when human RIP1 and RIP3 kinases form a heterodimeric functional amyloid signaling complex (PMID:22817896). (Gene Ontology, GO_1990000))
ANGPT1, ANGPT2, AQP1, HES1, OSR1 (renal system vasculature development; The process whose specific outcome is the progression of vasculature of the renal system over time, from its formation to the mature structure. (Gene Ontology, GO_0061437))
ACTN1, BAIAP2, DPYSL3, EPS8, FLNA (actin crosslink formation; The process in which two or more actin filaments are connected together by proteins that act as crosslinks between the filaments. The crosslinked filaments may be on the same or differing axes. (Gene Ontology, GO_0051764))
CTNNB1, ENG, WNT7A, WNT7B (central nervous system vasculogenesis; The differentiation of endothelial cells from progenitor cells during blood vessel development, and the de novo formation of blood vessels and tubes in the central nervous system. The capillary endothelial cells in the brain are specialized to form the blood-brain barrier. (Gene Ontology, GO_0022009))
ACADM, ALDH9A1, BBOX1, SHMT1, TMLHE (carnitine biosynthetic process; The chemical reactions and pathways resulting in the formation of carnitine (hydroxy-trimethyl aminobutyric acid), a compound that participates in the transfer of acyl groups across the inner mitochondrial membrane. (Gene Ontology, GO_0045329))
RAB26 (exocrine system development; Progression of the exocrine system over time, from its formation to a mature structure. The exocrine system is a system of hormones and glands, where the glands secrete straight to a target site via ducts or tubes. The human exocrine system includes the salivary glands, sweat glands and many glands of the digestive system. (Gene Ontology, GO_0035272))
OSR1, PKD2 (kidney smooth muscle tissue development; The process whose specific outcome is the progression of smooth muscle in the kidney over time, from its formation to the mature structure. (Gene Ontology, GO_0072194))
TFAP2A (optic cup structural organization; The process that contributes to creating the structural organization of the optic cup. This process pertains to the physical shaping of the rudimentary structure. (Gene Ontology, GO_0003409))
BMP4, BMP7, WT1 (negative regulation of glomerulus development; Any process that decreases the rate, frequency or extent of glomerulus development, the progression of the glomerulus over time from its initial formation until its mature state. The glomerulus is a capillary tuft surrounded by Bowman's capsule in nephrons of the vertebrate kidney. (Gene Ontology, GO_0090194))
LAMB2 (metanephric glomerular basement membrane development; The process whose specific outcome is the progression of the metanephric glomerular basement membrane over time, from its formation to the mature structure. The metanephric glomerular basement membrane is the basal laminal portion of the metanephric glomerulus which performs the actual filtration. (Gene Ontology, GO_0072274))
ACACA, ACACB, MLYCD (malonyl-coa metabolic process; The chemical reactions and pathways involving malonyl-CoA, the S-malonyl derivative of coenzyme A. (Gene Ontology, GO_2001293))
CHIA, LYG1, LYG2, MANBA, SPACA3 (cell wall macromolecule metabolic process; The chemical reactions and pathways involving macromolecules forming, or destined to form, part of the cell wall. A cell wall is a rigid or semi-rigid envelope lying outside the cell membrane of plant, fungal and most prokaryotic cells, maintaining their shape and protecting them from osmotic lysis. (Gene Ontology, GO_0044036))
